Organism: Drosophila melanogaster
Source: FlyEnrichr library GO Biological Process 2018
Set type: genes annotated to a Gene Ontology biological process

Genes (23):
- betaggt-I (beta subunit of type I geranylgeranyl transferase)
- CG43324 (uncharacterized protein)
- CHES-1-like (Checkpoint suppressor 1-like)
- Chi (Chip)
- Ggamma1 (G protein gamma subunit 1)
- H15 (H15)
- Hand (hand)
- Hmgcr (HMG Coenzyme A reductase)
- jumu (jumeau)
- LanB1 (LanB1)
- mid (midline)
- numb (numb)
- pnr (pannier)
- polo (polo)
- pon (partner of numb)
- qm (quemao)
- robo1 (roundabout 1)
- robo2 (roundabout 2)
- Sar1 (Secretion-associated Ras-related 1)
- sli (slit)
- srp (serpent)
- tin (tinman)
- tup (tailup)

Set: embryonic heart tube development (GO:0035050)
